bone marrow disease
Rattus norvegicus, Alliance of Genome Resources disease annotations

A hematopoietic system disease that is located in the bone marrow.

Identifier: DOID:4961
Synonyms: bone marrow diseases; bone marrow disorder
Parent terms: is a hematopoietic system disease
Child terms with annotated genes: myelodysplastic/myeloproliferative neoplasm (18); polycythemia (27); Bone Marrow Neoplasms (245); Bone Marrow Failure Disorders (165)
Further genes annotated only to more specific terms: 392
Evidence codes: IEA electronic annotation

Associated genes (3):
- Gstp1 (glutathione S-transferase pi 1): implicated via orthology, IEA based on GSTP1 (Hsa)
- Tp53 (tumor protein p53): marker via orthology, IEA based on TP53 (Hsa)
- Samd9 (sterile alpha motif domain containing 9): implicated via orthology, IEA based on SAMD9 (Hsa)
